# protein serine/threonine kinase inhibitor activity

Organism: Sus scrofa
Source: Gene Ontology annotations
Aspect: molecular function
Evidence codes: IBA biological aspect of ancestor; IEA electronic annotation

Binds to and stops, prevents or reduces the activity of a protein serine/threonine kinase.

Genes annotated directly (5):
- INKA1 (inka box actin regulator 1): enables, IEA; IBA
- DEPTOR (DEP domain containing MTOR interacting protein): enables, IBA; IEA
- PREX1 (phosphatidylinositol-3,4,5-trisphosphate dependent Rac exchange factor 1): enables, IBA
- INKA2 (inka box actin regulator 2): enables, IEA; IBA
- PREX2 (phosphatidylinositol-3,4,5-trisphosphate dependent Rac exchange factor 2): enables, IBA

Genes annotated directly: enables, IEA (15):
- AKT1S1 (AKT1 substrate 1)
- ATAD3A
- CIB1 (calcium and integrin binding 1)
- CIT (citron rho-interacting serine/threonine kinase)
- HSPA5 (heat shock protein family A (Hsp70) member 5)
- HTRA2 (HtrA serine peptidase 2)
- LRP6 (LDL receptor related protein 6)
- PPEF2 (protein phosphatase with EF-hand domain 2)
- PRKAR1A (protein kinase cAMP-dependent type I regulatory subunit alpha)
- RACK1 (receptor for activated C kinase 1)
- RASIP1 (Ras interacting protein 1)
- RPTOR (regulatory associated protein of MTOR complex 1)
- SPRED1 (sprouty related EVH1 domain containing 1)
- SPRED2 (sprouty related EVH1 domain containing 2)
- SPRY2 (sprouty RTK signaling antagonist 2)

Further genes annotated to more specific terms (23):
HEXIM2, INCA1, CDKN1C, CASP3, CDKN1A, PKIB, CAMK2N2, RAB13, PRKAR1B, PKIA, PKIG, PRKAR2B, CDKN2A, CDKN1B, HSPB1, PJA2, CDKN2D, ANKRD42, KAT2B, PRKAR2A, CDKN2C, CAMK2N1, HEXIM1

Identifier: GO:0030291
Parent terms: is a protein kinase inhibitor activity
Child terms with annotated genes: cyclin-dependent protein serine/threonine kinase inhibitor activity (12); cAMP-dependent protein kinase inhibitor activity (9); protein kinase C inhibitor activity (1); calcium-dependent protein kinase inhibitor activity (3)
